# NCI-H1373

Organism: Homo sapiens
Source: Enrichr library DepMap CRISPR GeneDependency CellLines 2023
Set type: genes whose CRISPR knockout reduces the fitness of a cancer cell line
Resource: https://depmap.org/

Genes (311):
ENSA, RBP3, CHD1, HOXC10, PEF1, LYSMD1, BRD2, EIF3K, SINHCAF, MBNL1, BAP1, VPS52, SLC25A5, MARCHF5, GAB2, SSBP1, SCNM1, PIGL, APH1A, CYB5R4, PRCC, UXS1, IDH3A, SETD2, LAMTOR4,
NSUN4, CYB5B, UBE2S, MED19, PTBP1, OR4C46, YIPF3, BRPF1, RNF212B, KRAS, MXRA7, SREK1, FAM185A, INS, KHSRP, NME2, NUTM2A, DTD2, SLC1A5, TAF13, OR4K1, BCAP31, CA5A, KRTAP17-1, RNF40,
SSC4D, FOSL1, ST3GAL1, MTA2, YJEFN3, KMT2D, NCOA4, VDAC2, BRI3, AMBP, ELOF1, RAB7A, PFAS, ADSS2, SLC7A1, TEAD1, KATNB1, LTB4R2, CDKN2AIP, PYM1, TMOD4, DIDO1, SPINT1, RND1, NRBF2,
DEPDC1, PRKAG1, GET4, CUL2, CACYBP, ADAMTSL4, SPTSSA, LENG1, RPRD1B, METTL17, RNF168, HOXC11, TIPARP, TFPT, CERS2, MT2A, PPP2R2A, VPS37C, ATXN10, DGKA, NFATC2IP, C9orf78, MEMO1, ENO1, TRIP6,
BAD, GGNBP2, RRAGC, NKX2-1, IFITM2, PPP6R3, SLC16A3, NDUFAF3, RRAGA, TMSB10, WDR48, TOX4, SUZ12, TAF6L, RPE65, RALGAPA1, VPS54, LENG8, SPECC1L, AIFM1, SEPHS2, SCYL1, CTAGE9, UBIAD1, CAD,
SLC35G3, TACC3, PROB1, PCNP, NFKBIE, GPI, TKT, FLII, WAC, GPATCH1, SV2A, CD2BP2, PSMG1, PRRC2A, IL36A, GMNN, CACNB3, CCNT1, GZMH, ZNF536, UBE2V1, SLC4A7, ACTR5, GET1, CCDC137,
CARM1, DRAP1, PALB2, KEAP1, GOLGA8R, IMPDH2, HES6, COIL, HNRNPA1, ADAM11, MRPL3, MT1A, NHEJ1, PNKP, SMS, PRPH, ZBTB12, TSC1, MPRIP, LIG1, ARMC10, FIS1, PHF12, HAPLN2, BCDIN3D,
SCAF1, RAB6A, ALDOC, USE1, LTB4R, ANKRD52, SMIM3, HSPA13, NAA35, ADAT3, RB1CC1, NPL, MRPL23, TMEM127, BRCA2, MRPS25, ZNF687, BRD7, XRCC4, MRPS35, FAR2, RBM12, DSTN, PDZK1IP1, VTI1B,
TMX2, EPS8L3, PRORP, PSME2, SFTA2, COL15A1, TSLIG3B, FGFR1OP2, GLMN, MPP3, ABHD17A, MEN1, CITED4, TBC1D10C, ALG10B, ZNF217, ACOX1, UCHL5, YEATS2, PTTG1, KCNJ9, PIGH, RFK, SLC7A5, NFE2,
TRMT6, VCL, JMJD6, TIMM17A, RAB10, WDR26, EIF3L, TIAL1, USP1, XRCC2, AHCYL1, RPRD2, B3GNT2, STRIP1, BMF, JUNB, DDX19A, CSDE1, BRMS1, MEAF6, TEN1, GPSM3, NXT1, LCMT1, HEATR3,
POLR2M, RTRAF, JPH4, UMPS, GRHL2, GOT2, COX6B1, DLST, NASP, ZC3H13, TSC2, NSMCE1, MIOS, FAM117A, METTL1, KRT86, GPATCH8, MRPL50, NFE2L3, MCMBP, FAF2, WDR73, MIX23, RCC1L, RBSN,
GNAQ, BOLA3, TROAP, RBM15, MTHFD1, PSMF1, SAP130, UAP1, TWF1, DDN, FBXO42, TLK1, SREBF1, SLC2A1, KRTAP19-7, SHLD2, H1-7, GJA5, DHX35, EAF1, DROSHA, PCNX3, IGSF8, NTAN1, CTDNEP1,
LST1, NACA2, COX18, PPP1R3E, ACSL3, FOXO3, SLMAP, MED15, PBX2, RGP1, MED24
